# ethanolaminephosphotransferase activity

Organism: Xenopus laevis
Source: Gene Ontology annotations
Aspect: molecular function
Evidence codes: IEA electronic annotation

Catalysis of the reaction: CDP-ethanolamine + 1,2-diacylglycerol = CMP + a phosphatidylethanolamine.

Genes annotated directly (2):
- cept1.S (choline/ethanolamine phosphotransferase 1 S homeolog): enables, IEA
- selenoi.S (selenoprotein I S homeolog): enables, IEA

Identifier: GO:0004307
Parent terms: is a CDP-alcohol phosphatidyltransferase activity
